Gene group: TSC complex
Organism: Homo sapiens
Source: HGNC gene groups
References: PMID:26893383.
Identifier: HGNC group 1497

Members (3):
- TBC1D7 (TBC1 domain family member 7)
- TSC1 (TSC complex subunit 1)
- TSC2 (TSC complex subunit 2)
